Organism: Sus scrofa
Source: Gene Ontology annotations
Aspect: molecular function
Evidence codes: IBA biological aspect of ancestor

Genes annotated directly (1):
- TTLL10 (tubulin tyrosine ligase like 10): enables, IBA

GO term: protein-glycine ligase activity, elongating
Catalysis of the posttranslational transfer of one or more glycine residues to a glycine residue covalently attached to the gamma-carboxyl group of a glutamate residue on a target protein, resulting in the elongation of a polyglycine side chain.
Identifier: GO:0070737
Synonyms: protein glycylase activity, elongating
Parent terms: is a protein-glycine ligase activity
